# layer 6 of InsCx

Organism: Mus musculus (genes given as human orthologs)
Source: Harmonizome dataset Allen Brain Atlas Adult Mouse Brain Tissue Gene Expression Profiles
Set type: tissue
Association: gene-tissue associations by differential expression of gene across tissues
Measurement: gene expression by in situ hybridization

High expression (356):
ADD1, NEXN, TPPP2, BLNK, HS3ST2, NDFIP2, PON3, MUC20, GPR21, TMEM247, SGTB, RTN4, SPIRE1, ATP2B2, CLDN17, NPTX1, CCL21, LNX1, PPP6C, VPS8, PRKAG1, SYT12, YPEL3, GNB4, METTL13,
CHIT1, SLC35F3, ZNHIT2, PJA2, CUZD1, WARS2, RMND5B, SNRPB2, P4HA1, C1orf210, CHST6, PAX4, SEPTIN7, PPID, NIBAN1, FYRD1, CIT, AOPEP, MRPL38, UTP25, SLC24A2, KIAA1217, PDGFA, THY1, IGSF21,
TTC7A, MMADHC, NPEPL1, GAS2L3, VMP1, OTC, GPATCH1, SPPL2C, CYB5A, BLZF1, CACNB4, NANOS2, MLF2, ZNF226, CYRIB, SMAP1, TRPM8, SLC30A7, ARHGAP25, LRFN2, ANKRA2, MED10, INSIG2, TTC9B, SLITRK5,
GAPDH, STXBP5, GPR20, RELL1, MYL4, ACTN4, DUS4L, KRT80, ACER1, NEK7, PRADC1, GIPR, CMKLR1, GPBAR1, HOXD13, BNIP3, SERINC2, POU5F2, PSMD7, SDK1, HACE1, LAMB3, PROKR1, GBP5, SLC30A4,
MALSU1, RUFY4, TLE4, CTCF, GALNT14, PRSS22, PDIA5, GSDMA, IL17RA, KCNT2, LPCAT4, LRRC66, CD47, CAB39, PAK5, KCNRG, GNG2, OMD, GFRA2, SATB2, NECAB3, EPHB6, PPFIA3, ARC, DOCK3,
SH3GL3, ZNF236, BAG5, GSTK1, ANKEF1, LRRC57, KCNMB3, MICAL1, SRR, FOXN4, TMEM196, ST14, PSMB10, CCR10, XKR7, PRSS38, CHRND, B3GNT2, ROCK2, CXXC5, DUT, NETO2, STIM2, TNFRSF8, ELP6,
ZNF830, TMEM160, LIMCH1, SEL1L, PPP1CA, QTMAN, CRACR2A, OTOS, KLF9, PHF14, CAV2, PDC, PKD1L1, RNF224, CIBAR1, TMBIM4, RAP1GDS1, RFC2, VIPR1, NTNG2, TBR1, LMBRD2, PTGS1, MTPN, TLX2,
KHDRBS3, TYROBP, ENTPD5, FAM110D, CLIC5, OR7C1, TFDP2, CCKBR, LYPD8, JDP2, PRPF39, B3GALT2, C10orf62, PRICKLE1, SAMD4B, CCNG2, ME3, CLSPN, SLC25A44, VPS54, LOC101928220, FBXL3, IFNK, ZNF366, NCALD,
COL20A1, COMMD4, ATG16L1, E2F3, CLEC7A, PDE7B, MERTK, ABI2, GPR162, VIPAS39, PIP5K1C, HECW2, WSB2, PPME1, EFNA1, CHST9, SLC10A2, SLC37A1, GTPBP3, OCRL, POLR2F, PAICS, KCNJ6, PIR, DUSP3,
BZW1, NPHP4, ERCC1, SREBF2, POLA2, GJB4, RAD18, FHL2, ZNF382, TMEM88, CDIPT, WDR4, TSGA13, MAPK11, PHF24, IGFBP4, TXNDC15, PTK2, KCNMB4, FANCD2, SPSB3, BRD7, LUZP2, CEBPD, GRPR,
INTS7, IGSF6, PDPK1, DPPA5, ZNF777, EPN2, ATP5MF-PTCD1, SNRPN, PCLAF, IER5, IER3, AFAP1L1, ECD, PHYHIPL, DISC1, C12orf71, CIPC, PSPH, DUSP29, ITGB3, FAM228A, ABCD2, FBXO48, KIAA0319, FER1L5,
TBC1D20, MEX3A, LYST, SERTAD2, ADAM10, PPP1R35, TVP23B, DYNLT5, MMP17, KRT82, RIGI, YEATS4, RGS12, TMEM14A, SCYL3, PKDREJ, RTN4RL2, GPD2, IER5L, NPAT, PDE4A, TMEM256, CHSY3, ILF2, TET3,
FBXO9, RNF130, COL24A1, GASK1B, ATP6V0D1, WNT10A, NAGK, ATOH8, DIRAS2, MINDY2, TMEM50A, PIH1D1, CASK, GARS1, TP53INP1, GNG12, POLR2K, CELA2A, CWH43, PGAP3, RUNX2, PPWD1, ARPC3, ST8SIA5, PABPN1L,
IQGAP2, PPP1R9A, CYP2C9, SLC36A1, TNPO2, RALY, SLITRK1, AGA, AFG1L, ROM1, NPPC, LARP1, TMEM178A, TBC1D24, ADCY2, OR10P1, AKIRIN1, PCP4, ANKRD33B, GPR160, SYT8, TIMM17B, KCNK2, INS, FAM124A,
CDK5R2, LRRK2, RTN1, MOB3C, NDST1, CHST4

Low expression (447):
PRRX2, SLC13A3, SLC17A2, CDH3, ERAS, ACTR5, STKLD1, PLA2G12A, CHPT1, VWA5A, SMPD2, UPK1B, MAP3K20, C2, UNC13C, PDE1C, FTCD, CCNB1, ALDH9A1, IL17RC, MFNG, CHTF18, DPYD, STAT3, CD320,
CEP41, TBC1D25, HDC, VAV1, ABCC6, TINAGL1, SLC26A5, PRND, CD200R1, SLC44A4, IL27RA, GJA1, TMEM106C, BLOC1S4, GPC4, GPN3, JUNB, PPEF2, PAH, GJB5, FAM89B, ARHGAP6, DPPA4, STPG4, SPARC,
ITGB5, MASP2, SLC15A3, LILRB4, MLC1, MICALL2, WDR31, PDIA6, CHAD, SMAD6, TST, SLC2A4, CDHR2, EPO, PCSK4, ERICH6B, TSPAN8, KRT81, PIGG, IL13RA1, SLC29A4, PPP1R3B, SULT6B1, PLA2R1, TCAF2,
UTF1, CRLF2, TXNIP, PIERCE2, ATP1B2, JARID2, WBP2NL, NEU2, TRIM56, MCC, KRCC1, SLC9B1, RREB1, CYP2C18, CSF2RA, EDN2, CAMK2D, MKRN2OS, CMTM8, TRIP4, KIRREL2, KDF1, AQP4, VPS35L, ACSM4,
GABRP, MC3R, MGMT, THUMPD1, SCARA5, PLXNB2, JUN, ZCRB1, SCARB1, PARP10, EPYC, VSIG10, UNG, HLA-DQA1, FAM124B, PIGT, MTNAP1, SASS6, MOGAT2, RGR, STAT1, C19orf38, SLC22A13, HEATR6, PIEZO2,
LCP2, ATP1A2, PPP2R5D, SKIDA1, SLC22A12, SLC18A2, C3orf52, MT-ND3, FHL1, BATF3, TMPRSS11F, MECP2, NUDCD2, CLU, LRAT, USP50, RIT2, TIMP2, CAPN9, DECR1, MFSD2A, IVD, PELO, BEX3, PGGHG,
HYAL1, IRS2, KNDC1, POU4F1, RBP1, XAB2, ARL14, LCT, KLF2, FRRS1, PRXL2B, MGP, PAFAH1B3, SBK3, PNMA8B, MAPK3, ZNF24, PPP4C, EOMES, CREB3L1, TEX26, SLC38A4, GPR37L1, ZBTB49, ARRDC1,
SPTSSB, OR11A1, NECTIN1, UCK1, PHF2, SPINT2, DLX2, KCNE3, STYXL1, NOTCH2, PRPF38B, CHIA, TUBE1, PPP2R2B, ICMT, GJB6, KCNB2, ODF2L, MYL9, NR2E3, CARMIL3, KCNN3, CWC15, CFD, SUV39H2,
TMEM184B, MS4A7, CHRM5, KCND3, TAF15, ADCY7, SMOC1, HYCC2, FGD1, C1QL2, KCNJ16, TMEM252, TMEM17, PNCK, NOP9, ANKRD6, TSHB, SLC35A3, CYP1B1, LYZ, VAT1L, NDRG2, PLCD1, MAEL, SYAP1,
CGRRF1, LPAR6, TARS1, TTC4, SNTB1, SLC25A24, AHCYL2, DMWD, RING1, POLK, PLSCR1, CLHC1, CTF1, RAB39A, CDC7, STON1, TFCP2, FZD8, KCNE4, FERMT3, SFRP2, RERE, EPHX1, KCTD15, USP9X,
BAIAP3, ODF4, SYNE2, HLX, DDX55, MAP7D3, CLUH, ADAD2, SLC39A12, TFPI, NDN, ACACB, CD74, ORAI1, SULT1C3, FBXL4, FCHSD2, HEPACAM2, MICB, TREML2, EFEMP2, EXO5, ASB6, NEK8, ODAD4,
TIE1, TMEM145, BICC1, CHD7, DPP6, SLC2A1, ARL10, VIM, LHX4, ABHD11, MAGED2, NME8, REC8, C2orf42, ETNPPL, PGLYRP1, PPIH, TBX22, CDH23, MAGEH1, DSP, MRAP2, LSM3, RAB3GAP2, BCAN,
LEMD2, ALOX12, IL1R2, SOX15, MTM1, DENND6A, AXIN1, NOTCH3, NPR1, NEK6, GNAT1, AVIL, CDK20, TMEM14C, HIGD1A, SLC12A3, FBXO17, MROH7, WNT7A, PALB2, NHSL1, HCN4, SGMS1, HAP1, N4BP2,
GZMK, ANO2, VSX2, CTSS, MDK, TIMP3, MAVS, SERP1, RNASET2, ANO6, SMG1, KCNH8, SOX13, ADAM11, LPIN1, NDNF, UBN2, CCKAR, KLRG2, TRIM25, LYSMD3, LRIG1, TMEM35A, PNOC, SPAG1,
TEAD1, DNLZ, AFP, VWCE, SMTN, FAM170B, EVA1A, IL17RB, PCGF2, DDX17, KAT5, NAA80, DISP2, MCM8, S100A6, CAPRIN2, SLAMF9, ADCY8, DPYSL3, SHKBP1, PRKN, TSPAN6, PRKCSH, ANTKMT, RIMKLB,
AMY2B, ASB9, SERPINF1, PIEZO1, RBM34, ADGRE5, SLC2A5, ANKRD33, ISL1, FBN1, BET1, RPL12, FABP12, C1orf52, TMX1, PADI4, MED8, DERA, KCNQ1, CRISPLD2, CLN6, SLC35B2, COL1A1, VIL1, CLRN3,
FAM162B, PTTG1IP, HSPE1, PLA2G7, SMARCAL1, GET1, TAFA4, SLC10A7, RASA1, PGK2, SUOX, POMC, KCNE2, PIP4P1, PPP1R27, MMP2, SDC4, ZNF598, EFR3B, ZFYVE26, FPGS, APPL2, TMPRSS6, RFX1, MYLK,
DNM3, RFX3, CLDN12, LOC102723899, MKI67, KIAA0040, RPS15A, ZNF263, MARCHF8, FLT1, FAM193A, RIOK1, PRUNE2, EMP1, CD200, COL9A1, SOD3, TAFA5, FN1, COPG2, P2RY10, TMEM80
